Dkk2
Mus musculus, miEAA, miRTarBase mature

microRNAs (3):
mmu-miR-692, mmu-miR-1894-5p, mmu-miR-3473c
